GO term: 'de novo' pyrimidine nucleobase biosynthetic process
Species: Xenopus tropicalis
Database: Gene Ontology annotations
Description: The chemical reactions and pathways resulting in the formation of pyrimidine nucleobases, 1,3-diazine, organic nitrogenous bases, beginning with the synthesis of a pyrimidine ring from simpler precursors.
Identifier: GO:0006207
Synonyms: 'de novo' pyrimidine base anabolism; 'de novo' pyrimidine base biosynthesis; 'de novo' pyrimidine base biosynthetic process; 'de novo' pyrimidine base formation; 'de novo' pyrimidine base synthesis
Parent terms: is a pyrimidine nucleobase biosynthetic process
Aspect: biological process
Evidence codes: IBA biological aspect of ancestor; IEA electronic annotation

Genes annotated directly (5):
- cad (carbamoyl-phosphate synthetase 2, aspartate transcarbamylase, and dihydroorotase): acts upstream of or within, IEA | involved in, IBA
- cmpk1 (cytidine monophosphate (UMP-CMP) kinase 1, cytosolic): acts upstream of or within, IEA
- cps1 (carbamoyl-phosphate synthase 1): acts upstream of or within, IEA
- dhodh (dihydroorotate dehydrogenase (quinone)): acts upstream of or within, IEA | involved in, IBA
- umps (uridine monophosphate synthetase): acts upstream of or within, IEA
